TG(16:0/16:0/20:2n6)
Homo sapiens, Harmonizome dataset HMDB Metabolites of Enzymes

Link: http://www.hmdb.ca/metabolites/HMDB43900
Set type: metabolite
Association: protein-metabolite associations by manual literature curation
Measurement: association by literature curation

Genes (34):
PLB1, CPT1A, CETP, LIPG, P4HB, APOA5, PNPLA3, APOE, PNLIPRP2, CPT2, DGAT1, MOGAT3, MGLL, APOA4, PNPLA4, CD36, LIPC, CPT1B, PNLIP, LIPA, LIPF, CEL, APOC3, APOA1, PNLIPRP1,
SLC27A1, CES1, MOGAT2, DGAT2, MTTP, LIPE, APOB, LPL, MOGAT1
